# transforming growth factor beta receptor activity, type II

Organism: Danio rerio
Source: Gene Ontology annotations
Aspect: molecular function
Evidence codes: IEA electronic annotation

Combining with transforming growth factor beta to initiate a change in cell activity; upon ligand binding, binds to and catalyzes the phosphorylation of a type I TGF-beta receptor.

Genes annotated directly (3):
- tgfbr2b (transforming growth factor beta receptor 2b): enables, IEA
- tgfbr2l (transforming growth factor beta receptor-like): enables, IEA
- tgfbr2a (transforming growth factor beta receptor 2a): enables, IEA

Identifier: GO:0005026
Synonyms: type II TGF-beta receptor activity; type II TGFbeta receptor activity; type II transforming growth factor beta receptor activity
Parent terms: is a transforming growth factor beta receptor activity
